GO term: aorta smooth muscle tissue morphogenesis
Species: Rattus norvegicus
Database: Gene Ontology annotations
Description: The process in which the structure of the smooth muscle tissue surrounding the aorta is generated and organized. An aorta is an artery that carries blood from the heart to other parts of the body.
Identifier: GO:0060414
Parent terms: is a muscle tissue morphogenesis; part of aorta morphogenesis; part of smooth muscle tissue development
Aspect: biological process
Evidence codes: IEA electronic annotation; ISO sequence orthology

Genes annotated directly (6):
- Col3a1 (collagen type III alpha 1 chain): involved in, ISO
- Efemp2 (EGF-like fibulin extracellular matrix protein 2): involved in, ISO
- Mir143 (microRNA 143): acts upstream of or within, ISO
- Mir145 (microRNA 145): acts upstream of or within, ISO
- Mylk (myosin light chain kinase): involved in, IEA; ISO
- Prox1 (prospero homeobox 1): involved in, IEA; ISO
